Organism: Danio rerio
Source: FishEnrichr library GO Biological Process 2018
Set type: genes annotated to a Gene Ontology biological process

Genes (18):
- anxa6 (annexin A6)
- dspa (desmoplakin a)
- dspb (desmoplakin b)
- dysf (dysferlin, limb girdle muscular dystrophy 2B (autosomal recessive))
- eppk1 (epiplakin 1)
- evpla (envoplakin a)
- hpse (heparanase)
- macf1a (microtubule actin crosslinking factor 1a)
- mmp9 (matrix metallopeptidase 9)
- pax7a (paired box 7a)
- pax7b (paired box 7b)
- pleca (plectin a)
- plxna1b (plexin A1b)
- ppl (periplakin)
- prcp (prolylcarboxypeptidase (angiotensinase C))
- sdc4 (syndecan 4)
- smtnl2 (smoothelin like 2)
- zgc:162255 (zgc:162255)

Gene list: wound healing (GO:0042060)
